# Spondylitis, Ankylosing

Organism: Homo sapiens
Source: Harmonizome dataset CTD Gene-Disease Associations
Set type: disease
Association: gene-disease associations by manual literature curation
Measurement: association by literature curation

Genes (20):
- TBKBP1 (TBK1 binding protein 1)
- IL1R2 (interleukin 1 receptor type 2)
- RUNX3 (RUNX family transcription factor 3)
- ANO6 (anoctamin 6)
- PTGER4 (prostaglandin E receptor 4)
- IL23R (interleukin 23 receptor)
- ERAP1 (endoplasmic reticulum aminopeptidase 1)
- CARD9 (caspase recruitment domain family member 9)
- HLA-B (major histocompatibility complex, class I, B)
- IL12B (interleukin 12B)
- ANTXR2 (ANTXR cell adhesion molecule 2)
- HLA-A (major histocompatibility complex, class I, A)
- UGT1A3 (UDP glucuronosyltransferase family 1 member A3)
- UGT1A10 (UDP glucuronosyltransferase family 1 member A10)
- UGT1A8 (UDP glucuronosyltransferase family 1 member A8)
- SELL (selectin L)
- UGT2B7 (UDP glucuronosyltransferase family 2 member B7)
- HPGD (15-hydroxyprostaglandin dehydrogenase)
- UGT1A1 (UDP glucuronosyltransferase family 1 member A1)
- UGT1A9 (UDP glucuronosyltransferase family 1 member A9)

Link: http://ctdbase.org/detail.go?type=disease&acc=MESH:D013167
